NTNG2 (Homo sapiens): relations recorded in MSigDB transcription factor motif sets

NTNG2 has its expression controlled by CUX1; ESRRA; HNF4A; MEF2A; NF1; PAX4; POU6F1; REPIN1; SF1; STAT5A; TCF12; TCF3; VDR; VSX1; ZEB1.